Organism: Homo sapiens
Source: DISEASES (Jensen lab), knowledge channel; confidence from 1 to 5

Genes annotated directly (1):
- PAX6 (paired box 6): confidence 5, MedlinePlus

Further genes annotated to more specific terms (3):
BDNF ITPR1 WT1

Term: aniridia
An iris disease that is characterized by a complete or partial absence of the colored part of the eye.
Identifier: DOID:12271
Synonyms: absent iris; AN; aplasia of iris; congenital aniridia; irideremia; isolated aniridia
Parent terms: is a iris disease; is a Hereditary Eye Diseases; is a Eye Abnormalities
Child terms with annotated genes: Gillespie syndrome (1); WAGR syndrome (3)
